Organism: Homo sapiens
Source: Gene Ontology annotations
Aspect: biological process
Evidence codes: IEA electronic annotation

Genes annotated directly (1):
- BTK (Bruton tyrosine kinase): involved in, IEA

GO term: positive regulation of type I hypersensitivity
Any process that activates or increases the frequency, rate or extent of type I hypersensitivity, a type of inflammatory response.
Identifier: GO:0001812
Synonyms: up regulation of type I hypersensitivity; up-regulation of type I hypersensitivity; upregulation of type I hypersensitivity
Parent terms: is a regulation of type I hypersensitivity; is a positive regulation of hypersensitivity; is a positive regulation of immunoglobulin mediated immune response
Regulates: positively regulates type I hypersensitivity
